# SSB (small RNA binding exonuclease protection factor La)

Organism: Homo sapiens
Source: TFLink, small-scale evidence

Targets (4):
- LAMB1 (laminin subunit beta 1): inferred by curator [TRRUST]; PMID 21896617, 29087512
- HAP1 (huntingtin associated protein 1): inferred by curator [TRRUST]; PMID 11781104, 29087512
- APEX1 (apurinic/apyrimidinic endodeoxyribonuclease 1): inferred by curator [TRRUST]; PMID 11781104, 29087512
- XIAP (X-linked inhibitor of apoptosis): inferred by curator [TRRUST]; PMID 29087512, 10848591
